Organism: Arabidopsis thaliana
Source: Gene Ontology annotations
Aspect: biological process
Evidence codes: IBA biological aspect of ancestor; IDA direct assay; IEA electronic annotation; IGI genetic interaction; IMP mutant phenotype; ISS sequence or structural similarity

Genes annotated directly (33):
- ARD1 (acireductone dioxygenase 1): acts upstream of or within, IMP PMID:21712381
- AT1G05577 (UPSTREAM OF FLC protein (DUF966)): involved in, IMP PMID:30737509; IMP PMID:32004461; IEA
- AT2G28150 (UPSTREAM OF FLC protein (DUF966)): involved in, IMP PMID:30737509; IEA
- AT2G40360 (Transducin/WD40 repeat-like superfamily protein): acts upstream of or within, IMP PMID:26940494
- AT3G46110 (UPSTREAM OF FLC-like protein (DUF966)): involved in, IMP PMID:30737509; IEA
- AT3G56370 (Leucine-rich repeat protein kinase family protein): acts upstream of or within, IMP PMID:31883775
- AT5G10150 (UPSTREAM OF FLC protein (DUF966)): involved in, IMP PMID:30737509; IEA
- AT5G59790 (UPSTREAM OF FLC protein (DUF966)): involved in, IMP PMID:30737509; IEA
- AT5G62440 (EMB514 (DUF3223)): acts upstream of or within, IMP PMID:15341625
- ATG2: involved in, IMP PMID:17024182; IEA
- CRL (crumpled leaf): acts upstream of or within, IMP PMID:15086805
- E2F1 (E2F transcription factor 1): acts upstream of or within, IMP PMID:16055635
- EDA25 (CCAAT-binding factor): involved in, IMP PMID:19734265
- ER: acts upstream of or within, IMP PMID:16007076 | involved in, IGI PMID:16126863
- FBL17 (RNI-like superfamily protein): acts upstream of or within, IMP PMID:25944099
- GSO1 (Leucine-rich repeat transmembrane protein kinase): involved in, IMP PMID:24123341; IEA
- GSO2 (Leucine-rich repeat transmembrane protein kinase): involved in, IMP PMID:24123341; IEA
- JKD (C2H2-like zinc finger protein): acts upstream of or within, IMP PMID:17785527
- MAPKKK6 (mitogen-activated protein kinase kinase kinase 6): involved in, ISS
- MAPKKK7 (mitogen-activated protein kinase kinase kinase 7): involved in, IDA PMID:15292395
- MRB1 (transmembrane protein, putative (DUF3537)): acts upstream of or within, IMP PMID:19200151 | involved in, IBA
- MYB64 (myb domain protein 64): acts upstream of or within, IMP PMID:23057675
- NTM1 (NAC with transmembrane motif1): acts upstream of or within, IMP PMID:17098812 | involved in, IBA
- ORS1 (ORGAN SIZE-like protein): acts upstream of or within, IMP PMID:21457262
- PAS2 (Protein-tyrosine phosphatase-like, PTPLA): acts upstream of or within, IMP PMID:16698944
- RGF1 (root meristem growth factor 1): involved in, IMP PMID:25856240
- RKD1 (RWP-RK domain-containing protein): acts upstream of or within, IMP PMID:23057675 | involved in, IBA
- RRG (sporulation protein (DUF155)): acts upstream of or within, IMP PMID:21984726
- STK (K-box region and MADS-box transcription factor family protein): acts upstream of or within, IGI with TT16 PMID:28348169
- TIL1 (DNA polymerase epsilon catalytic subunit): acts upstream of or within, IMP PMID:16278345
- TSO1 (Tesmin/TSO1-like CXC domain-containing protein): involved in, IMP PMID:9043081
- TT16 (K-box region and MADS-box transcription factor family protein): acts upstream of or within, IGI with STK PMID:28348169
- U11/U12-31K (RNA recognition motif and CCHC-type zinc finger domains containing protein): acts upstream of or within, IMP PMID:22912901

Genes annotated directly: involved in, IBA (4):
- NAC069 (NAC domain containing protein 69)
- AT4G03820 (transmembrane protein, putative (DUF3537))
- AT1G50630 (extracellular ligand-gated ion channel protein (DUF3537))
- NAC067 (NAC domain containing protein 67)

Further genes annotated to more specific terms (45):
ABP1 AN AT1G13650 AT1G47485 AT2G03810 AT2G16750 AT2G40430 AT3G02242 AT3G08880 ATE2F2 AUR1 AUR2 AUR3 BASL BLI CLASP CLE18 CR4 CTR1 CUC1 CYL1 DPB2 FEZ FMA GEM
HUB1 LBD27 MYB3R-4 MYB56 NEDD1 NTRA NTRB PC-MYB1 PHB3 PRS RGF2 RGF3 RGF5 RGF6 RGF7 RGF8 RGF9 SCI1 SKP2A UCN

GO term: regulation of cell division
Any process that modulates the frequency, rate or extent of the physical partitioning and separation of a cell into daughter cells.
Identifier: GO:0051302
Parent terms: is a regulation of cellular process
Regulates: regulates cell division
Child terms with annotated genes: regulation of asymmetric cell division (16); regulation of epidermal cell division (3); regulation of cytokinesis (6); positive regulation of cell division (14); negative regulation of cell division (8); regulation of stem cell division (1)
